phobic disorder
Homo sapiens, Alliance of Genome Resources disease annotations

An anxiety disorder where fear and anxiety are triggered by a specific stimulus or situation.

Identifier: DOID:591
Synonyms: Claustrophobia; claustrophobias; Phobia; phobias; phobic disorders; school phobia
Parent terms: is a anxiety disorder
Child terms with annotated genes: social phobia (1)
Evidence codes: IAGP association of genotype and phenotype

Associated genes (2):
- HRAS (HRas proto-oncogene, GTPase): implicated, IAGP PMID:8832771
- MED12 (mediator complex subunit 12): implicated, IAGP PMID:12216017

Further genes annotated to more specific terms (1):
- CNTNAP2 (contactin associated protein 2)
